Organism: Gallus gallus
Source: Gene Ontology annotations
Aspect: biological process
Evidence codes: IBA biological aspect of ancestor; IEA electronic annotation

Genes annotated directly (3):
- UNC13D (unc-13 homolog D): involved in, IEA
- C12orf4 (C12orf4 homolog): involved in, IBA
- FES (FES proto-oncogene, tyrosine kinase): involved in, IEA

Further genes annotated to more specific terms (2):
SNX4, FGR

GO term: regulation of mast cell degranulation
Any process that modulates the frequency, rate, or extent of mast cell degranulation.
Identifier: GO:0043304
Synonyms: regulation of mast cell granule exocytosis
Parent terms: is a regulation of myeloid leukocyte mediated immunity; is a regulation of leukocyte degranulation
Regulates: regulates mast cell degranulation
Child terms with annotated genes: positive regulation of mast cell degranulation (2)
